CD8+ T - Small Intestine
Homo sapiens, Enrichr library HuBMAP ASCTplusB augmented 2022

Set type: marker genes of a cell type
Resource: https://hubmapconsortium.github.io/ccf-asct-reporter/

Genes (103):
TEAD2, TRBC1, OAF, SHROOM3, CD8A, SLAMF6, SAMSN1, FBLIM1, RP11-686D22.10, MCOLN2, CTLA4, NCR3, CD226, GBP5, IKZF1, STK17B, ITK, ACTA2, CD3G, PRXL2A, RASGRP1, PTPN22, SIRPG, PRKCH, CD52,
EVI2A, GIMAP5, AGAP1, CLECL1, SPN, PRF1, TRBC2, IL2RB, MGLL, CD3D, TESPA1, LCP2, TIGIT, FAM114A1, CD247, CD3E, SLAMF1, GPR171, CD200R1, GZMB, APBB1IP, BIN2, UBASH3A, ITGB7, LAX1,
TNFSF8, IL7R, SP140, GPR174, SKAP1, SRGN, CXorf65, THRA, CD6, PTPRC, PPP1R16B, GZMA, P2RY10, CD2, TMEM273, CCL5, PYHIN1, LTB, ICOS, GPR15, CLEC2D, GRAP2, CD96, ITGAL, CD80,
APOBEC3H, ANTXRLP1, CCR5, EVI2B, RP11-1094M14.8, TNF, CD53, GZMH, STAT4, TRAT1, TBX21, CD69, CD48, CCL4, THEMIS, SH2D1A, NKG7, LAMB1, TRAF3IP3, CST7, PTPN7, COL15A1, SIT1, CD40LG, TAGLN,
ITSN1, TRAC, IL10RA
